Structure: presumptive wing margin
Species: Drosophila melanogaster
Database: Alliance of Genome Resources curated wild-type expression
Description: Region of the wing pouch that will develop into the wing margin.
Identifier: FBbt:00046034
Parent terms: is a anlage; part of wing pouch

Genes expressed here (8):
- wech (wech): (third instar larval stage, RNA in situ) PMID:18069688
- rho (rhomboid): (wandering third instar larval stage, RNA in situ) PMID:15073155
- vg (vestigial): (third instar larval stage, in situ reporter); (wandering third instar larval stage, in situ reporter) PMID:26425438; 2 more
- klu (klumpfuss): (third instar larval stage, in situ reporter) PMID:9272953
- bbg (big bang): (wandering third instar larval stage, RNA in situ) PMID:16423565; (wandering third instar larval stage, in situ reporter) PMID:8851804; 2 more
- hbs (hibris): (third instar larval stage, RNA in situ) PMID:11684662; (third instar larval stage, immunohistochemistry) PMID:11684662
- Delta (delta): (wandering third instar larval stage, immunohistochemistry) PMID:15073155
- ct (cut): (third instar larval stage, immunohistochemistry) PMID:26887408
